Organism: Homo sapiens
Source: ChEA3 tissue library, ovary
Content: genes co-expressed with the factor in samples of this tissue

Co-expressed genes (300):
SLC35E3 FAM221A RPS6KA5 TRIM72 AL354828.2 BORCS8 SFI1 AL645728.1 RILPL2 LRRC57 CHST12 SEPTIN7P2 SSTR2 ZNF445 AC092933.4 POU2AF1 LRMDA RP11-286N22.8 ORAI2 ADAMTS4 SAG HINFP TSPAN10 CA5A RP11-814E24.1
TMEM266 RP11-74M13.4 PCSK7 IGHVII-30-43 RASEF CACNA1A CCDC122 GNRHR2 AL353898.1 HNRNPA1P54 NECTIN4-AS1 TAF8 ATP9B ZNF26 FEM1A MYLK3 SPIRE2 CEACAM22P LAIR1 HLA-V PEX26 MAB21L3 OLA1P3 AL691477.1 AP1M1
CCDC125 P2RX5-TAX1BP3 ZBTB8B IGHVII-20-3 KLRD1 SKINT1L AC004824.1 AC004824.2 AC007347.1 HELB FBXL18 ASTN2 NUPR1 CT476828.21 CT476828.5 FAM228B TOGARAM2 GABPB2 MPV17L METTL2B BTBD7P1 CYP3A5 KIAA1328 CDKL5 ZNF506
CYB5R5 ZBTB8A RPAP2 LSAMP ZBTB25 CYSLTR1 MROH7 FGF13 C4orf36 AC009060.1 HMGB1P39 NOPCHAP1 RNFT2 ACOT11 AC073065.3 AC131263.1 DACT3 AC144838.2 MIPOL1 PDE12 DPPA4 KCNK6 ADAMTSL3 ZNF382 REXO1L1P
WDR31 MPLKIP PIPSL AC073657.1 HLA-DQA1 ABCC9 ASB3 RP11-566K19.12 PCDHA4 CTB-159G17.3 ZNF554 SLC4A1APP2 CLN3 ACTR3BP2 RP11-307A17.2 FAM241A GATD1 TSSC2 TRMT9B RP11-124L9.2 YIPF4 XPNPEP3 EPB41L4A AGO3 WDPCP
RNF125 CFAP53P1 GTF2IP13 TCEANC2 ZC3H11D CCT6B GRM2 BLOC1S6 NDUFV3 MTCO1P47 NUGGC PCDHGA6 RP11-153M7.3 RP11-208P4.1 SH2D3A TMEM52B ZNF713 METTL21A ZNF585B TBC1D8B BTBD19 AC090154.1 DAPK2 STK33 C12orf76
MORC4 CT476828.20 INTU USHBP1 MTND6P14 TMEM212 FSIP2 ZSWIM1 FRK RP11-229P13.2 TMEM192 ZNF793 OPHN1 NIBAN3 DUX4L19 RP11-44M6.3 PCSK5 ZNF844 MTCO1P49 PLEKHM1P1 CCL5 TVP23C LRRD1 ARMC10 MTND2P7
CDH8 TMEM45A ZNF101 MRPS17P1 TCAF2 PPP1R26P3 TCF23 RP11-59E19.3 C5AR2 L2HGDH ZNF774 FMO10P CNR2 RP1-76C18.1 FBXO48 ATP10B SOD2 ABCC10 AC110926.4 RP11-111M22.2 CASP16P NEGR1 CFAP74 MOG C17orf75
TSLIG3C ELMOD3 AP4S1 DNASE1 ZNF527 KCNJ6 KYNU LYRM7 HHLA2 WTIP KCNB1 GTF2IRD2 RAD51D NOTCH4 PEAK1 SLC4A8 NANOG ZNF519 CCNT2P1 PGBD4 RP11-740C1.2 MTCYBP15 FAM227A NADSYN1 C2orf92
AC018717.2 CTA-369K23.1 MTND5P17 RP11-1023L17.2 SLC7A14 DMAC2L SLC1A6 PSD4 EFCAB11 MORN3 ZC3H8 TARM1 ATXN3 RP11-362I1.2 PGPEP1 SLC24A4 CFAP69 MROH4P MTO1 ZNF19 CLN5 CFAP251 BCAS4 SPACA9 ZNF587
MRNIP RP11-25D10.2 ADGRF2P RP11-335L23.2 AC073333.1 GGT5 KCNE4 AC009299.4 ZNF383 MTND2P33 TACC2 TANGO2 ATAD3C RDH13 ZNF66 HYKK PPP1R26P2 HEMK1 SLC14A2 SLC38A6 CNKSR3 ZNF716 BTBD9 ZNF829 KPNA5
SERTAD4BP MTND6P2 IFT81 ADAM32 MTND2P20 MAP4K1 DNAL1 MTND6P15 CRX ZNF397 DFFB AL596220.1 TRAPPC2 IGHVII-44-3 RP11-331G2.6 CYP11B1 ZNF8 MEFV MTND2P15 ZNF154 CHP2 LAT2 WHAMMP3 OPA3 NEDD4

Transcription factor: ZNF556 (zinc finger protein 556)
